Organism: Homo sapiens
Source: miEAA, miRTarBase mature

microRNAs (8):
- hsa-miR-101-3p
- hsa-miR-124-3p
- hsa-miR-155-5p
- hsa-miR-32-5p
- hsa-miR-484
- hsa-miR-92a-3p
- hsa-miR-92b-3p
- hsa-miR-93-3p

microRNA set: FAR1
